Gene set: NB12
Species: Homo sapiens
Database: Harmonizome dataset COSMIC Cell Line Gene Mutation Profiles
Set type: cell line
Association: gene-cell line associations by mutation of gene in cell line
Measurement: gene mutation by data aggregation

Genes (448):
ABCA13, ABCA2, ABCA3, ABCA6, ABCB4, ABCC11, ABTB3, ACADSB, ACOT8, ACSM2A, ACTN1, ADAM20, ADAM21, ADAMTS10, ADAMTS2, ADAMTS5, ADAMTSL2, ADGRG3, ADGRL1, ADRA2B, AHCTF1, AHDC1, AHR, AK7, AKAP8,
AKAP9, AKR1E2, ALCAM, ALG12, AMTN, ANGPTL1, ANKDD1A, ANKRD18A, ANKS1B, ANO3, ANP32D, APC, APOB, APOE, APPL1, ARAP3, ARG2, ARHGAP35, ARHGAP6, ARHGEF25, ARL6IP6, ATP5ME, BAZ2A, BEST3, BNC1,
BPIFB6, BRAP, BYSL, C1GALT1C1, C1QTNF3, C2CD2, C3AR1, CABIN1, CACNA1B, CACNA1C, CACNA1E, CACNA1S, CACNG2, CAMKMT, CAMTA1, CAPNS1, CASK, CATSPER1, CBFA2T3, CBLIF, CCDC57, CCDC88B, CCNJL, CCNP, CCNT1,
CD320, CDC42BPG, CDH12, CDH23, CDH9, CDKL1, CDT1, CEP131, CEP57L1, CFAP53, CHD5, CHRNA6, CKMT1B, CLEC17A, CLIP2, CLPX, CNTLN, CNTNAP2, COL15A1, COL17A1, COL1A1, COL3A1, COL4A5, COL4A6, CPM,
CRAT, CRIPTO, CST3, CTSL, CYP1B1, DBX2, DCST2, DDX60, DENND10, DENND1B, DENND2A, DHDDS, DLL1, DMBT1, DMPK, DMXL2, DNAAF5, DNAH17, DNAH5, DNAJB11, DNAJC11, DRC11, DST, E2F7, EHMT1,
EHMT2, EIF3B, ELF3, ELL2, ELMO3, ELMOD3, ENOPH1, EPB41L4A, EPN2, ERGIC2, ERV3-1, ESF1, ESPL1, EVI5, EXPH5, FAM111A, FAM114A1, FAM135B, FAM170A, FAT4, FBLN2, FBXW9, FCER1G, FCGBP, FCRL5,
FHIP1B, FIG4, FLG, FMO3, FOXK2, FSCN1, FSIP2, FTSJ3, FUBP1, GABRA3, GABRQ, GALNT18, GAREM1, GCOM1, GGCX, GHRHR, GNAT1, GPAA1, GPD2, GPN1, GPN2, GPR101, GRIK1, GRM5, GSTA4,
HBP1, HCK, HELZ2, HERC1, HIGD1C, HK3, HRH2, HSD3B1, HSF1, HSH2D, HTATSF1, HYDIN, IDNK, IFI16, IFT140, IFT172, IL7R, INTS2, IP6K3, IQCB1, IQGAP2, IRX5, ISM2, ITGA10, JADE2,
KANK4, KAT2A, KCNC3, KCNK18, KCTD4, KDM5C, KIAA1671, KIF18A, KIF20B, KIF21A, KIF4B, KLF17, KRT24, KRT74, KRT76, LCE2D, LONP2, LPA, LRCH3, LRP2, LRRC53, LRRC8B, LTBR, MADD, MAGEB6,
MAGEC1, MAGED2, MAGI2, MAGI3, MAMDC2, MAP4K3, MAPK15, MAST4, MDN1, MED1, MED23, MIA3, MINPP1, MIS18A, MKI67, MLANA, MMACHC, MOCS1, MOGAT1, MRGPRX4, MTTP, MUC12, MUC19, MXRA5, MYLK2,
MYO15A, MYO1G, NANS, NCAPD3, NCAPH2, NCKAP5, NDC1, NEB, NEK4, NLRP3, NLRP5, NOXA1, NRG1, NRN1, NSMCE3, NUDT12, NUP35, NWD2, NXNL1, ODF2, OR10AG1, OR4C15, OR6N2, OR8B3, OSMR,
OTOF, OTOG, OTUD7A, PABPC1, PACC1, PAPPA, PCDH1, PCDHB2, PCDHGA5, PCNX2, PCSK2, PCSK9, PDIA5, PDYN, PFKM, PHACTR1, PHLDB2, PHYHD1, PI4KA, PIK3C2A, PKD1L1, PLA2G4F, PLXNB2, POTEA, PPP2R5E,
PRAMEF1, PRAMEF11, PRAMEF12, PRAMEF2, PRDM15, PRF1, PRIM2, PRPF8, PRRT4, PRSS35, PSG1, PUM3, PUS7L, RAB10, RAD51, RAD51AP2, RASSF4, RBM12, RETREG3, RIMBP2, RLN1, RNF185, ROR1, RPAP3, RPS19BP1,
RPTOR, RTTN, RUSC1, RYR1, SASH1, SEC16A, SEMA7A, SENP6, SERPINB5, SETD1A, SGK3, SH2D4B, SH2D7, SH3TC1, SIN3A, SIPA1L1, SIPA1L2, SIRAL2, SIX2, SKIC2, SLC12A4, SLC13A4, SLC24A1, SLC25A2, SLC25A23,
SLC26A3, SLC28A1, SLC47A1, SLC4A11, SLC4A1AP, SLC4A3, SLC6A12, SLC6A17, SLC6A18, SLITRK3, SMAD3, SMG5, SMTN, SNTB1, SOCS5, SPDL1, SPEN, SPRY4, SPTBN2, SRCAP, SRP72, SRPK2, ST6GAL2, STARD7, STX18,
SUN5, SUPV3L1, SYNRG, SYT3, SZT2, TAF1, TAF1L, TBC1D30, TCF12, TDRD5, TDRD7, TESPA1, TET2, THEM5, THOP1, THSD4, TIAM2, TINAG, TLR4, TMC6, TMEM175, TMEM176A, TNIP1, TNK2, TNRC6B,
TNRC6C, TOGARAM2, TPTE2, TRIM34, TRIM50, TRIM6-TRIM34, TRPM3, TRPM8, TSG101, TSLIG3B, TTBK2, TTN, UBE2O, UCN, UCP2, UNCX, USP51, USP9X, UVRAG, VAV3, VCAM1, VIPAS39, VKORC1L1, VPS13C, VSTM2B,
VTA1, VWCE, XIRP2, XPO1, ZBTB37, ZFP36, ZIC5, ZNF142, ZNF143, ZNF331, ZNF333, ZNF367, ZNF467, ZNF519, ZNF610, ZNF654, ZNF681, ZNF732, ZNF74, ZNF746, ZNF777, ZYG11A, ZYX
